DNA damage tolerance
Mus musculus, Gene Ontology annotations

A process that promotes the bypass of single-stranded DNA lesions encountered by DNA polymerases during DNA replication, thereby preventing replication fork stalling and allowing completion of DNA replication without removing the damage.

Identifier: GO:0006301
Synonyms: postreplication DNA repair; postreplication repair
Parent terms: is a DNA metabolic process; is a DNA damage response; part of DNA replication
Child terms with annotated genes: translesion synthesis (22); error-free postreplication DNA repair (2)
Aspect: biological process
Evidence codes: IBA biological aspect of ancestor; IDA direct assay; IEA electronic annotation; IMP mutant phenotype; ISO sequence orthology; ISS sequence or structural similarity

Genes annotated directly (9):
- Ube2v1 (ubiquitin-conjugating enzyme E2 variant 1): involved in, IBA
- Aktip (AKT interacting protein): involved in, IBA
- Msh2 (mutS homolog 2): acts upstream of or within, IMP PMID:7628020 | involved in, ISS; IEA; ISO
- Rad18 (RAD18 E3 ubiquitin protein ligase): involved in, IEA; IBA
- Polh (polymerase (DNA directed), eta (RAD 30 related)): acts upstream of or within, IDA PMID:10871396 | involved in, IEA
- Ube2v2 (ubiquitin-conjugating enzyme E2 variant 2): involved in, IBA
- Ube2n (ubiquitin-conjugating enzyme E2N): acts upstream of, ISS | involved in, IBA
- Brca1 (breast cancer 1, early onset): involved in, IEA; ISO
- Ube2b (ubiquitin-conjugating enzyme E2B): involved in, IEA; ISO

Further genes annotated to more specific terms (21):
- Dtl (denticleless E3 ubiquitin protein ligase)
- Faap20 (Fanconi anemia core complex associated protein 20)
- Mad2l2 (MAD2 mitotic arrest deficient-like 2)
- Parp10 (poly (ADP-ribose) polymerase family, member 10)
- Pclaf (PCNA clamp associated factor)
- Pcna (proliferating cell nuclear antigen)
- Pold1 (polymerase (DNA directed), delta 1, catalytic subunit)
- Pold2 (polymerase (DNA directed), delta 2, regulatory subunit)
- Pold3 (polymerase (DNA-directed), delta 3, accessory subunit)
- Poldip2 (polymerase (DNA-directed), delta interacting protein 2)
- Pole2 (polymerase (DNA directed), epsilon 2 (p59 subunit))
- Poli (polymerase (DNA directed), iota)
- Polk (polymerase (DNA directed), kappa)
- Poln (DNA polymerase N)
- Polq (polymerase (DNA directed), theta)
- Primpol (primase and polymerase (DNA-directed))
- Rev1 (REV1, DNA directed polymerase)
- Rev3l (REV3 like, DNA directed polymerase zeta catalytic subunit)
- Sprtn (SprT-like N-terminal domain)
- Vcp (valosin containing protein)
- Zbtb1 (zinc finger and BTB domain containing 1)
